# MDA-5 signaling pathway

Organism: Sus scrofa
Source: Gene Ontology annotations
Aspect: biological process
Evidence codes: IBA biological aspect of ancestor; IEA electronic annotation

The series of molecular signals initiated by the binding of dsRNA from another organism to the cytoplasmic pattern recognition receptor (PRR) MDA-5 (also known as IFIH1). MDA-5 detects RNA synthesized during viral replication or shed by non-viral pathogens, and triggers a signaling pathway to protect the host against infection, for example by inducing the expression of cytokines.

Genes annotated directly (1):
- IFIH1 (interferon induced with helicase C domain 1): involved in, IBA; IEA

Identifier: GO:0039530
Synonyms: IFIH1 signaling pathway; MDA-5 signalling pathway; melanoma differentiation-associated gene 5 signaling pathway
Parent terms: is a cytoplasmic pattern recognition receptor signaling pathway
